Hypohidrotic Ectodermal Dysplasia
Homo sapiens, Enrichr library GeDiPNet 2023

Set type: genes associated with a disease
Resource: http://gedipnet.bicnirrh.res.in/

Genes (13):
- BMS1 (BMS1 ribosome biogenesis factor)
- CSTB (cystatin B)
- EDA (ectodysplasin A)
- EDAR (ectodysplasin A receptor)
- EDARADD (EDAR associated via death domain)
- GJB6 (gap junction protein beta 6)
- ITGB4 (integrin subunit beta 4)
- KDF1 (keratinocyte differentiation factor 1)
- NFKBIA (NFKB inhibitor alpha)
- RHOA (ras homolog family member A)
- TP63 (tumor protein p63)
- TRAF6 (TNF receptor associated factor 6)
- WNT10A (Wnt family member 10A)
